# SOX6 (SRY-box transcription factor 6)

Organism: Homo sapiens
Source: ChEA3, GTEx co-expression library
Content: the 300 genes whose expression follows the factor's most closely across GTEx samples

Co-expressed genes (300):
CDNF, FXR1, UBAC1, CFAP61, ART3, OPTN, FAF1, CAP2, SMIM2-IT1, DCAF6, DUSP13B, USP2, CLTCL1, TRDN, HJV, POPDC1-AS1, TMEM38B, MYOZ1, IPO13, RYR1, GAMT, CAND2, COA8, PGPEP1L, CAPN3,
KLHL41, CACNG6, ZCWPW2, POPDC3, UBR3, PYGM, PFKM, AMPD1, PLAAT1, STAC3, DGCR6, ST3GAL3, TXLNB, LMOD3, JPH1, UBE2D4, TNNC2, SETD3, SH3BGR, TNNI2, PGM1, DYRK1B, LINC01563, MYPN, TMOD4,
MYO18A, ENO3, BTBD1, ANKRD23, NAA30, RNF123, RBM24, USP13, CHRNB1, PHKG1, TTN, LBX1, TNNT3, ADSS1, MYBPC2, MYBPC1, MYL11, JSRP1, CACNA1S, TRIM54, HINT3, DMAC2L, DVL1, ART1, LRRC30,
RAPSN, P2RX6, ASB8, CACNB1, MYO18B, TAPT1, CAV3, TMEM38A, CEP85, LRRC20, NRDC, CKM, CASQ1, LINC01372, USP6, SLN, C19orf47, GBX1, USP25, BEST3, DUSP26, RPL3L, PRSS56, FHL3, ASB16,
CAVIN4, RAD23A, DUSP29, PPM1A, MYL1, PRKAR2A, ANKRD39, UCP3, SOX9-AS1, OSBPL6, CUTC, NT5C1A, ATP2A1, SMTNL2, KTN1, DPY19L2P3, PCNT, NEB, FAM184B, ANO5, FAM181A-AS1, CMYA5, FZD9, CACNG1, C10orf71,
TRPT1, MYF6, RETREG1, SCAPER, FBXL17, KBTBD12, BIN1, SCHIP1, EYA4, YIPF7, SAR1B, FKBP3, SLC36A2, PINK1, PHKA1, THAP9, AMFR, PKIA, SYPL2, TRIM72, RTN2, PRECSIT, YBX3, KPNA3, CYB5R1,
USO1, MAFA, LRRC2, ASB10, KCNA7, GMPR, MACROD1, FAM220A, ALKBH5, PRKN, PTGES3L, NRAP, KCNJ11, COPS5, MYLK2, PCBD2, CPEB3, HIF1AN, LINGO4, KLHL30, CCSER2, LRRC66, FEM1A, NDUFB9, CLCN1,
CIPC, OBSCN, CNOT4, RAB12, COPS3, ATG9A, PROB1, ETFRF1, MAPK12, SLC8A3, SPTB, HSF2, RPUSD4, TCEA3, SPRYD7, ITIH6, SEMA6C, EGLN1, APOBEC2, CRAT, IP6K3, SRPK3, ZYG11B, IDI2, SMTNL1,
ALPK3, PPDPFL, ZBTB44, CHRNA10, PDE4DIP, C22orf39, FMC1, PSMD4, UBE3A, MYOT, LRRC28, UBE2G1, NPHP1, UNC45B, NIPSNAP2, ASB12, TMCC1, CEP350, SLC16A10, PACSIN3, POLR2I, KCMF1, PHYH, TAF12-DT, ACYP2,
KLHL40, HDIP1, PHKB, WWP1, PDCD2L, AK1, MYOZ3, PPP1R27, KLHL33, FXR2, EPM2A, TOB1-AS1, RGS9BP, LYRM7, PPP1R3A, DTWD2, DUSP28, TNNT1, CHMP1B, PRKCQ, AARSD1, ASB2, AMOT, PRKAG3, MSS51,
AKTIP, PPP2R3B, TNNI1, SCN4A, TMEM233, SIX1, STK25, KBTBD13, NOS1, AIMP2, COPS4, ACTA1, FXYD1, PTGR2, MYF5, LRRC38, PIEZO1, VGLL2, CIROZ, MRPS9, PRKAB2, ABLIM2, PRKAA2, RHOBTB1, ASB11,
SIX4, RPUSD3, MYL6B, GID4, TARS3, KLHL38, MRLN, KLHL34, CWC15, LRRC47, PLCD4, PAX7, LMO1, FAM227B, CUL5, LIAS, CACNA2D1, HYAL4, RORC, NFE2L1, LINC02421, CLIC5, MRPS15, PALS2, ENAM
